# regulation of dendrite extension

Organism: Gallus gallus
Source: Gene Ontology annotations
Aspect: biological process
Evidence codes: IDA direct assay

Any process that modulates the frequency, rate or extent of dendrite extension.

Genes annotated directly (1):
- NTRK2 (neurotrophic receptor tyrosine kinase 2): involved in, IDA (occurs in anteroventral cochlear nucleus) PMID:23035107

Further genes annotated to more specific terms (10):
- RIMS1 (regulating synaptic membrane exocytosis 1)
- RASAL1 (RAS protein activator like 1)
- CPNE9 (copine family member 9)
- ITSN2 (intersectin 2)
- SYT4 (synaptotagmin 4)
- OSTN (osteocrin)
- SYT17 (synaptotagmin 17)
- PARK2 (parkin RBR E3 ubiquitin protein ligase)
- LOC101748755 (copine-5-like)
- MUL1 (mitochondrial E3 ubiquitin protein ligase 1)

Identifier: GO:1903859
Parent terms: is a regulation of cell growth; is a regulation of cell morphogenesis; is a regulation of developmental growth
Regulates: regulates dendrite extension
Child terms with annotated genes: negative regulation of dendrite extension (1); positive regulation of dendrite extension (9)
